Organism: Homo sapiens
Source: Harmonizome
Protein-protein interactions from low-throughput or high-throughput studies aggregated by Pathway Commons from the following databases: Reactome, NCI Pathways, PhosphoSite, HumanCyc, HPRD, PANTHER, DIP, BioGRID, IntAct, BIND, Transfac, MiRTarBase, Drugbank, Recon X, Comparative Toxicogenomics Database, and KEGG

TMEM143: NRF1
  transmembrane protein 143.  (NCBI Entrez Gene Database, 55260)
OPALIN: CALM1
  oligodendrocytic myelin paranodal and inner loop protein.  (NCBI Entrez Gene Database, 93377)
TMC7: UBC
  transmembrane channel-like 7.  (NCBI Entrez Gene Database, 79905)
ABHD17C: UBC
  abhydrolase domain containing 17C.  (NCBI Entrez Gene Database, 58489)
SLC44A2: NRF1, UBC
  solute carrier family 44 (choline transporter), member 2.  (NCBI Entrez Gene Database, 57153)
TCP11L2: APP
  t-complex 11, testis-specific-like 2.  (NCBI Entrez Gene Database, 255394)
CCDC174: EIF4A3, UBC
  coiled-coil domain containing 174.  (NCBI Entrez Gene Database, 51244)
EMC10: NRF1, UBC
  ER membrane protein complex subunit 10.  (NCBI Entrez Gene Database, 284361)
ZNF850: UBC
  zinc finger protein 850.  (NCBI Entrez Gene Database, 342892)
CUX2: CSNK2A1
  cut-like homeobox 2. This gene encodes a protein which contains three CUT domains and a homeodomain; both domains are DNA-binding motifs. A similar gene, whose gene product possesses different DNA-binding activities, is located on chromosome on chromosome 7. Two pseudogenes of this gene have been identified on chromosomes 10 and 4. [provided by RefSeq, Jan 2013] (NCBI Entrez Gene Database, 23316)
TDRD6: TERF1, TERF2
  tudor domain containing 6.  (NCBI Entrez Gene Database, 221400)
ABHD3: UBC
  abhydrolase domain containing 3. This gene encodes a protein containing an alpha/beta hydrolase fold, which is a catalytic domain found in a very wide range of enzymes. The function of this protein has not been determined. [provided by RefSeq, Jul 2008] (NCBI Entrez Gene Database, 171586)
VSX2: CDC37, PAX6, ZDHHC17
  visual system homeobox 2. This gene encodes a homeobox protein originally described as a retina-specific transcription factor. Mutations in this gene are associated with microphthalmia, cataracts and iris abnormalities. [provided by RefSeq, Oct 2009] (NCBI Entrez Gene Database, 338917)
IL22: IL10RB, IL22RA1, IL22RA2
  interleukin 22.  (NCBI Entrez Gene Database, 50616)
TCP10: APP, E2F1, PARD6A, PARD6B, RB1, UBC
  t-complex 10.  (NCBI Entrez Gene Database, 6953)
TEX40: NRF1
  testis expressed 40.  (NCBI Entrez Gene Database, 25858)
TMEM107: CLN8
  transmembrane protein 107.  (NCBI Entrez Gene Database, 84314)
FSD1L: APP, HNF4A, LYN, NRF1
  fibronectin type III and SPRY domain containing 1-like.  (NCBI Entrez Gene Database, 83856)
WDR78: NRF1
  WD repeat domain 78.  (NCBI Entrez Gene Database, 79819)
CGRRF1: CREB3, PEX10, UBC, UBE2U
  cell growth regulator with ring finger domain 1.  (NCBI Entrez Gene Database, 10668)
NPY2R: HNF1A, NPY, PYY, RGS12
  neuropeptide Y receptor Y2.  (NCBI Entrez Gene Database, 4887)
VPS13C: NRF1, UBC
  vacuolar protein sorting 13 homolog C (S. cerevisiae). This gene encodes a member of the vacuolar protein sorting-associated 13 gene family. Alternate splicing results in multiple transcript variants. [provided by RefSeq, Oct 2010] (NCBI Entrez Gene Database, 54832)
ASAH2B: UBC
  N-acylsphingosine amidohydrolase (non-lysosomal ceramidase) 2B.  (NCBI Entrez Gene Database, 653308)
SLFN12L: CAND1, COPS5
  schlafen family member 12-like.  (NCBI Entrez Gene Database, 100506736)
ASTN1: UBC
  astrotactin 1. Astrotactin is a neuronal adhesion molecule required for glial-guided migration of young postmitotic neuroblasts in cortical regions of developing brain, including cerebrum, hippocampus, cerebellum, and olfactory bulb (Fink et al., 1995).[supplied by OMIM, Jun 2009] (NCBI Entrez Gene Database, 460)
ZFAND1: ELAVL1, UBC
  zinc finger, AN1-type domain 1.  (NCBI Entrez Gene Database, 79752)
TMEM108: ANXA7, ARHGEF6, SH3GL2
  transmembrane protein 108.  (NCBI Entrez Gene Database, 66000)
ZNF383: EWSR1
  zinc finger protein 383.  (NCBI Entrez Gene Database, 163087)
CCDC114: NRF1
  coiled-coil domain containing 114. This gene encodes a coiled-coil domain-containing protein that is a component of the outer dynein arm docking complex in cilia cells. Mutations in this gene may cause primary ciliary dyskinesia 20. [provided by RefSeq, May 2013] (NCBI Entrez Gene Database, 93233)
SP140L: APP, NEDD4, UBC
  SP140 nuclear body protein-like.  (NCBI Entrez Gene Database, 93349)

Collection: Pathway Commons Protein-Protein Interactions
